Organism: Mus musculus
Source: MSigDB 2026.2.Mm, Mammalian Phenotype Ontology

Members (1483):
Vdac3, Etv4, Gnrh1, Ip6k1, Wrnip1, Cdk16, Parl, Nucb1, Lnpep, Proser2, Abce1, Zc3hc1, Sall3, Nr0b2, Sulf2, Ak7, Zfand6, Eno4, Pla2g5, Cav3, Fbxo43, Rxfp2, Tnfaip6, Mmp20, Fam53a,
Folr1, Pold3, Sycp1, Lztfl1, Adgb, C1qtnf1, Rpl39l, Gpatch4, Zfp42, Zp2, Cbx3, Stk35, Rad18, Fam20c, 4930447C04Rik, Pfkm, Tnf, Prdm8, Foxp3, Rac1, Tex19.1, Psmc3ip, Mtmr11, Tdrd5, Efcab5,
Xrcc5, Atf7ip2, Adra1b, Tbc1d20, Alk, Serpine2, Mpl, Gnpat, Otx1, Prss50, Foxc1, Calb1, Far1, Or1e21, Syce1, Tmem119, Gm15551, Fut1, R3hdm1, Tmem278, Sgta, Tm9sf5, Cldn11, Tgfb2, Cfap65,
Olfm1, Tdrd1, Sox2, S100a1, Bhlha15, Slc25a18, Cep70, Elavl2, Stc2, Vamp4, Usp2, Rpl10l, Cbs, Gt(ROSA)26Sor, Pofut2, Thumpd1, Fance, Slc10a1, Arl4a, Fkbp6, Ppfibp2, Plekha5, Zfp541, Pabir2, Aff4,
Extl3, Ppp4r3b, Kash5, Ube2n, Brd4, Ccdc182, Slc37a2, Nos2, Kpna2, Fgfr2, Bad, Usp26, Ppt2, Mcph1, Dazl, Drd2, Ubr2, E2f5, Brme1, Hcst, Fancm, Rab18, Tex14, Tbpl1, Map3k9,
Mei1, Clca2, Zfp384, Trim9, Epb41l2, Cdk4, Tex46, Ssr1, Arhgdia, Cdh5, Larp1, Tas2r139, Mlh3, Sohlh1, Adgrg1, Tspan15, Ccne2, Unc5cl, Ift56, Lrrc38, Slc19a1, Krt27, Sox17, Bmp8a, Cdkn2d,
Cby3, Eaf2, Herc2, Fyn, Stx2, Ubtf, Pip, Chst3, Scyl1, Rassf8, Lamc1, Nlrp2, Cep131, Tspan32, Creb3l4, Gabrg2, Ehd4, Slc4a2, Nr5a1, Fgf9, Nhlh2, Piwil1, Rad23b, Kif16b, Slc14a2,
Ch25h, Taf7l, Il25, Gas2, Whrn, Gtf2i, Tmem240, Zglp1, Gal, Tdrd6, Safb2, Trex1, Ccdc183, Ovol1, Pafah1b1, Smyd4, Gtsf1, M1ap, Sbf1, Nppc, Agbl5, Nxf2, Mark2, Ecscr, Rnf216,
Lin28a, Ergic2, Strbp, Pex7, Fndc3a, Sec61b, Alad, Camk4, Thap4, Tmem248, Rbp1, Nrtn, Rapgef5, Zfx, Eda, Sh3pxd2a, Marchf6, Cobll1, Gdf7, Siah1a, Ptp4a2, Dnmt3l, Sox3, Rnf148, Spidr,
Agpat2, Usp1, Gm38999, 1700028K03Rik, Gna15, Postn, Brd7, Plcb1, Lif, Cetn1, Il11ra1, Rabl2, Osr1, Rnf138, Rimklb, Mecp2, Setd3, Spag16, 2510002D24Rik, Kcnn4, Cdc14a, Nkd1, Trappc2l, Star, Crtc1,
Adgrg2, Trappc1, Fanci, Ak4, Slc25a31, Dynlt2a1, C9orf72, Mast4, Egr4, Lsm8, Msh5, Ebf2, Tom1l2, Trp53inp2, Sfrp1, Trip13, Bmal1, Rpgrip1l, Cngb3, Psen1, Fads2, Tph2, Ptch1, Fancg, Gars1,
Golga3, Crem, Dym, Lzts2, Atm, Tent4a, Fer, Becn1, Hoxd13, Antxr1, Upk1a, Sod1, Bub1, Zdhhc19, Id3, Cd27, Gnptab, Shank1, Tubb4b, Plk4, Erlin1, Mkrn2, Mcm9, Psen2, Fancc,
Gpr155, Lepr, Pitx2, Foxl2, Mplkip, Mei4, Prl7d1, Actl7b, Cyp27b1, Gpld1, Apbb1ip, Loricrin, Zmym2, Chd7, Ybx2, Ahr, Magel2, Tmem86a, Morc2b, Wfdc15a, Setx, Nupr1, Npbwr1, Prdx4, Gpr160,
Zbtb46, Lmna, Comt, Tdrd7, Mark4, Gata5, Mpig6b, Arl16, Sptbn1, Acp3, Patz1, Ube3a, Tgfb3, Tspan12, Morc2a, Itgbl1, Krt1, Ldb3, Rad50, Cacna1g, Dpy19l2, Oas1d, Abca1, Mfsd1, Pgc,
Zswim7, Tdrd9, Csf3r, Penk, Orai1, Irx6, Sbspon, Gamt, Trp73, Lrat, Ccdc88c, Lef1, Cfap91, Hoxa5, Fhl2, Adamts12, Atr, Epha4, Gpr149, Tyrobp, Xpo5, Ik, Parp1, Alkbh1, Casp2,
Emx2, Six6, Scml2, Pappa, Nectin2, E2f1, Egr1, Kit, Ddx25, Pin1, Ash1l, Cd209c, Bard1, Timm13, Vgf, Btg1, Ppm1d, Rec114, Ubqln4, Cdan1, Rbm22, Thoc6, Ythdf2, Klhl1, Gabrb1,
Mad2l2, Lhx1, Gatm, Ing2, Scmh1, Kcnh8, Slitrk2, Pum1, Spata2, Rln1, Terc, Spo11, Phf13, Tmem74, Smad1, Nr1h2, Mgat5b, Xkr8, Kpna1, Fgf20, Ulk3, Mllt10, Slc30a4, Nr2c2, Tsga8,
Rnf212, Rbmxl2, Kdm3a, Mfsd14a, Zfp236, Snord50a, Ccnb1ip1, Pten, Atl3, Terb2, Alkbh5, Btbd18, Krt2, Pdk1, Ccdc38, Inpp5b, Gprc6a, Ehd1, Rnaseh2a, Inha, Fam170a, Ntmt1, Cib4, Gkap1, Snai2,
Cks2, Arfip1, Acvr1b, Reg3b, Tmed10, Tent5d, Adad2, Cga, Foxo3, Pacs1, Ubb, Mvk, Dnah2, Clcn2, Srr, Pgr, Fancf, Prl, Alas1, Gpbar1, Foxn1, Ccdc62, Etv5, Notum, Pfdn5,
Gdnf, Afp, Tgds, Rnd2, Lamp1, Rara, Tmco1, Rnf17, Prss47, Npr3, Piwil2, Cul4a, Prl3c1, Hsp90aa1, Wnt7a, Otx2, Ptger2, Emsy, Arsa, Vnn3, Hfm1, Katnal1, Nod2, Angpt2, Ar,
Shisa6, Amph, Scara5, Lasp1, Il17rc, Brip1, Txlna, Npr2, Csnk2a2, Vip, Nlrp9b, Xpo4, Phrf1, Hmga2, Prss55, Cep250, Msh4, Thop1, Krt28, Eef2k, Brca2, Itgb7, Serpinf1, Apc, Tst,
Dhh, Csf2, Scg5, Amelx, Fbxl3, Dhcr24, Cacnb4, Selenbp1, Katna1, Meis3, Mogat2, Bckdha, Rpl12, Tafazzin, Bmp15, Tspyl5, Zfp469, Stk10, Plxna4, Utp14b, Pebp1, Cyth4, Zmynd11, Itpripl1, Sms,
Skp2, Fos, Trim41, Vipr2, Tyk2, Efemp1, Hsf2bp, Zfp148, Naa10, Prop1, Twist2, Rspo1, Pstpip2, Mov10l1, Mrgprb2, Spred1, Wnt11, Cadm1, Plppr5, Hmox1, Ndc1, Chchd10, Lrguk, Gpx1, Nanos2,
Tcf21, Bcl2, Gigyf2, Arvcf, Canx, Pnldc1, Cdk6, Aoc1l1, Rpap3, Asmt, Prdm5, Nr2f2, Lhb, Kif18a, Sh2d3c, Mboat7, Pde11a, Bloc1s5, Abi2, Fshr, Il15, Acsl4, Rbm46, Me2, Tac2,
Bmp8b, Agtpbp1, Zfp644, Ncoa2, Nbn, Rfk, Fat3, Mybl1, Myoz1, Oscp1, Ubl4b, Clpp, Meioc, Msmb, Car2, Pramel1, Zpbp, Chchd2, Mxi1, Gja1, Timp1, Hivep1, Ddx4, Zfp628, Bmp4,
Tmem8b, Dmrt1, Sp4, Cfap119, Men1, Fsd2, Hsf2, Tmc7, Ccdc152, Asb17, Bsg, Crisp4, Bmp5, Akap12, Ube2j2, Uchl1, Smad3, Slc29a3, Pramel12, B9d2, Atp1b1, Mycbpap, Zmym3, Hormad2, Gfi1b,
Txndc5, Atxn2, Rpl31, Gga1, Sox30, Cftr, Dach2, Parva, Fus, Scel, Klhl6, Ctsl, Celsr1, Mc3r, Atat1, Acvr2a, Krt33b, Sirt1, Cst8, Map3k4, Cav1, Garin2, Katnb1, Sfrp4, Acss3,
Fads1, Foxa3, Ptx3, Pbx3, Pdgfc, Zc3h14, Exo1, Arid5b, Akt2, B4galnt1, Cep55, Ercc2, Mmp2, Fbxo7, Tmem237, Rapgef6, Cbfa2t2, Jade2, Magt1, Lmtk2, Dhx8, Npat, Fancb, Selenop, Pldi,
Spata20, Nek1, Sult1e1, Col9a3, Tas1r1, Blk, Safb, Dnase1l3, Cfap69, Lep, Hoxa13, Lrfn3, Sacm1l, Kbtbd11, Entr1, Mlx, E330023G01Rik, Rec8, Nemp1, Fbrsl1, Bmp3, Mical2, Apaf1, Ddx20, Akt1,
Prss35, Crygn, Nwd2, Hspa2, Nhsl1, Fa2h, Elac2, Stat5a, Spz1, Slc26a4, Gpat2, Phf19, Adra2a, Scrib, Mos, Uts2b, Polg, Herc6, Cand1, Cbx2, Ythdc2, Morc1, Smc1b, Plekha1, Tnfrsf11b,
Cd83, Kcnj6, Sycp2, Mettl5, Ptgs1, Tacstd2, Amhr2, Grem2, Kctd19, Slc2a5, Ate1, Clasp1, Pot1b, Rsbn1, Rtn4rl2, Ntrk2, Helq, Hadh, Tceanc2, Bcs1l, Spata16, Hdgfl1, Mlh1, Serac1, Ppp2r1b,
Abo, Cntd1, Kcnab3, Atg14, Spink2, Atp8b1, Wdr11, Dbndd2, Lhx8, Stra8, Pdxdc1, Adarb2, Sycp3, Tmem203, Ccdc42, Dmrta1, Ppp1cc, Wdr62, Tmprss2, Myo1g, Rabgap1, Atp6v0d1, Fzd1, Chic2, Gal3st1,
Rad51c, Ambp, Hoxa10, Golga2, Tmem175, Psma8, Gli3, Nuggc, Adipor2, Tnfsf8, Hmga1, Tusc2, Pdk2, Tsx, Krt72, Or1e1c, Spmap2, Bco2, Bmi1, Ranbp9, Pla2g2f, Robo1, Maf, Lhfpl1, Rpe,
Cyp2b9, Pramel13, Tesmin, Axdnd1, Dnmt3c, Fcgbp, Ube2w, Tacr3, Mex3b, Calcrl, Tmem184b, Pld6, Mir505, Pick1, Il17ra, Terb1, Lrp2, Crybb2, Jam3, Bnc1, Tmprss11a, Ptk2b, Pcyt1b, Ezhip, Bdkrb2,
Ranbp17, Dync1li1, Lancl1, Gclm, Klk11, Cxcr4, Trim37, Katnal2, Zfp474, Ret, Pepd, Slc19a2, Snord50b, Odf4, Trp53, Adamts2, Pdpk1, Apex1, Cacna2d2, Zcchc8, Arx, Wdr77, Mta1, Agpat1, Fst,
Mfng, Tbpl2, Ptgis, Pms2, Dnd1, Dmc1, Fam167a, Gadd45g, Ube2b, Sgpl1, Dmrtc2, Spata31f3, Adm2, Dazap1, Mdc1, Hcls1, Gabrr2, Cyct, Wwtr1, Lrrc8a, Mir202, Sun5, B4galt1, Ddhd1, Pdcd4,
Stoml1, Pdcd6ip, Cdkn1b, Irak4, Fancd2, Anxa13, Coa6, Dele1, Otc, Nos1, Pcnt, Tdrd12, Cyp19a1, Clec4a2, Lama2, Garin1a, Gm5148, Ide, Smpd3, H2ax, Igf2r, Fmo3, Drc7, Sugp1, Cactin,
Pja1, Npepps, Cer1, Slc12a2, Emc10, Msto1, Sry, Aqp8, Lipc, Pdcl2, Zc3h12b, Klhl10, Fstl3, Kl, Majin, Traf6, Hspbp1, Cfap53, Dmtf1, Zfp296, Psmb11, Spmip7, Xpa, Edc3, Mc5r,
Tle3, Lamtor1, Csnk1g2, Lbr, Ptdss2, Vti1a, Hormad1, Krt32, Cyren, Npc1, Gja4, Prokr2, Dnajc5, Rad21l, Gp2, Shoc1, Cd59b, Selenot, Wdr48, Rhobtb3, Fgd5, Nfe2l2, Zp1, Prr19, Fxr1,
Zp3, Ggnbp1, Fbxw18, C1qtnf12, Septin12, Bag5, Pdgfrb, Nos3, Dennd5b, Hoxb13, Galnt3, Mks1, Nup210l, Crabp1, Cpeb3, Psip1, Esr1, Pank2, Usp42, Gpbp1, Kpna6, Gba2, Cluh, Top2a, Tnfaip3,
Rxrb, Lfng, Arhgap28, Rhag, Dpy19l1, Agpat5, Sun3, Baiap2, Asah1, Cnbd2, Alms1, Prdm9, Limk2, Kmt2e, Pcgf2, Jund, Cpeb4, Rspo2, Lipe, Cdkn2c, Tiparp, Dkkl1, Sppl2c, Insl6, D1Pas1,
Irs2, Micu3, Rfx2, Bcl2l2, Mrnip, Ssmem1, Fbxo38, Mettl13, Adamtsl3, Spata6, Csf1, Brdt, Prkcq, 1700052I22Rik, Pdss1, Amh, Bmyc, Cnpy2, Cib1, Il2rg, Henmt1, Mns1, Acsbg1, Map7, Mgat2,
Elmo1, Gstk1, Mcmdc2, Syce3, Il21, Fem1b, Clip2, Fah, Phactr1, Cyp26b1, Tex15, Scaper, Brca1, Krt26, Pdgfra, Cep63, Tgfbr3l, Trp53bp2, Hprt1, Asb1, Eif4enif1, Dlg1, Bscl2, Snrpe, Atf2,
Zfp746, Sgms1, Zc2hc1c, Tyro3, Atp11b, CK137956, Thbs2, Nnmt, Hsd17b14, Mael, Agpat3, Spx, Crx, Asb4, Abhd5, Nedd4, H3f4, Chfr, Fhip1b, Plat, Sycp2l, Sohlh2, Spdya, Abhd2, Fgd3,
Prss48, Kif6, Nf1, Prl8a2, Rnf4, Stag1, Kansl1l, Gab3, Mst1r, Hspa4, Tmf1, Faap20, Hoxa11, Gas2l1, Faap100, Kitl, Nutm1, Spred3, Ifngr1, Iqch, Sult1a1, Rbm10, Garin1b, Ccdc178, Fmr1,
Knstrn, Spast, Isx, Gp1bb, Uqcrh, Spocd1, Sgo2a, Atn1, Mab21l1, Poc5, Tkt, Irag1, Rab39b, Wrn, Man2a2, Sox8, Endog, Pabpc1l, Fkbp4, Rab11fip2, Casp3, Btbd8, Arhgap10, Lhx3, Nkx3-1,
Nanos3, Tasp1, Inhba, Pax8, Greb1l, Ino80, Hpgd, Nr0b1, Gmnc, Asz1, Tmem209, Bcl2l1, Rbm5, Ggt1, Aqp1, Btbd7, Gata2, Lypd6, 1700102P08Rik, Eif4g3, Tmem97, Hmgb2, Mcm8, Foxe3, Pcsk1,
Smap2, Meiosin, Strip2, Dnaaf3, Golph3, Hip1, Slc25a3, Rnf8, Pafah1b2, Lgals3, Il9, Tcf25, Lats1, Ces1c, Or9g4, Efna5, Neurl4, Tyr, Baz2a, Prss33, Rbp4, Tmprss6, Agps, Il33, Pttg1,
Arb2a, Bend2, Esr2, Pgap6, Rxfp1, Larp6, Cenpb, Pias2, Six5, Tmem45a, Akap9, Fhl5, Boll, Zdhhc14, Immp2l, Srd5a2, Fbn1, Krt35, Vps13b, Rnase6, Coro1c, 4930590J08Rik, Cygb, Ids, Ocln,
Lhcgr, Prkaa1, Lhx5, Prlr, Nphp1, Gnrhr, Ccs, Gbgt1, Upf3a, Wnt4, Dpf2, Tet1, Vps54, Nsun2, Sh2b1, Lhfpl2, Sun1, Wfs1, Fgf10, Slc9a3, Meiob, Tcfl5, Cry1, Ddr2, Ankrd31,
Cables1, Nkapl, Kif13a, Ctcfl, Cibar1, Piwil4, Fbxo47, Gtf2a1, Hsd17b4, Pth2, Cxcr2, Elovl2, Tex12, Plau, Top6bl, Tssk3, Tbl1xr1, Emd, Dgke, Socs7, Usp17lc, Rnf168, Siglech, Rad51ap2, Fancl,
Dedd, Ncoa1, Patl2, Cndp2, Apobec1, Lrrc8c, Dcun1d1, Ndufa13, Dnaja1, Tbrg1, Hsd17b3, Cebpb, Brwd1, Nol3, Gabra5, Cyp11b1, Slc14a1, Ubd, Peg3, Cdh11, Nsmf, Eif2s2, Lgr4, Ssu2, Tsc22d3,
Gdf9, Aspm, Islr, Polr3h, Chst8, Plag1, Serpina5, Ins2, Ewsr1, Esrp1, Adamts16, Vrk1, Cyp11a1, P2rx2, Ddx24, Insl3, Prkab1, Sinhcaf, Gls2, Kdm4d, Redic1, Atp10a, Faiml, Col4a2, Galp,
Ifng, Brd9, Ccna1, Adamtsl2, Cdkn1c, Disp3, Bax, Ybx3, Galt, Nr1h3, Pdp1, Chtf18, Pdcd7, Pole2, Mfsd2a, Chmp2b, Shcbp1l, Usp11, Sox14, Mtmr14, Porcn, Hook2, Pcsk6, Pgbd1, Spata46,
Cpeb1, Ago4, Zbtb16, Foxr1, Oca2, Cdkn1a, Chuk, Rnf111, Taf4b, Acox1, Cdk2, Zcwpw1, Vdr, Pum2, Atp2c2, Syce2, Tdrkh, Ghr, Per2, Papolb, Wt1, Rnf135, Slx4, Adgrv1, Pi16,
Midn, Col10a1, Macroh2a2, Trim13, Bud31, Stag3, Bcorl1, Adamts1, Nr5a2, Psap, Nobox, Sorl1, Eppin, Lifr, Topaz1, Jazf1, Nt5e, Cthrc1, Rfwd3, Ccdc110, Card11, Wwox, Ccnd2, Aimp1, Pax2,
Pllp, Fam221a, Clcnkb, Obp2b, Serpinb3d, Hsd17b1, Tert, Eif2s3y, Bmpr1b, Unc13b, Hoatz, Slitrk1, Hmmr, Klrb1, Aqp4, Map2, Il2rb, Ptpn6, Plpp6, E2f6, Stub1, Drgx, 1700034E13Rik, Tsn, Ccdc157,
Adm, Adam26a, Pign, Gata4, Hdac2, Kctd13, Rhox13, Spata22, Ap4e1, Tbc1d4, Pot1a, Ror2, Ptgs2, Htr1b, Parp12, Gm17266, Adrm1, Ggnbp2, Cd248, Nkx2-1, Tinf2, Tulp4, Fshb, Pik3cb, Lhx9,
Bambi, Ndrg3, Grtp1, Poc1a, Scai, Lst1, Cnot7, Prrg4, Hhat, Cdkn2a, Fzd4, Lactb2, Ranbp2, Zfp110, Kiss1r, Swsap1, Guf1, Prdm1, Snd1, Edn2, Hsf5, Fanca, Tial1, Dmrtb1, Adnp2,
Tpst2, Uaca, Trp63, Figla, Teddm1a, Nabp1, Nog, Rarg

Gene set: MP_ABNORMAL_SEX_GLAND_MORPHOLOGY
any structural anomaly of any of the organized aggregations of cells that function as secretory or excretory organs and are associated with reproduction
Exact source: MP:0000653
